Organism: Saccharomyces cerevisiae S288C
Source: Saccharomyces Genome Database phenotype annotations

Genes whose perturbation gives this phenotype (75):
- MRPL32 (mitochondrial 54S ribosomal protein bL32m MRPL32): null, homozygous diploid, systematic mutation set, YPE (non-fermentable carbon source) PMID:24708151
- LCB5 (sphinganine kinase LCB5): null, homozygous diploid, systematic mutation set, YPE (non-fermentable carbon source) PMID:24708151
- MAL31 (maltose permease): null, homozygous diploid, systematic mutation set, YPE (non-fermentable carbon source) PMID:24708151
- NAT3 (peptide alpha-N-acetyltransferase complex B subunit NAT3): null, homozygous diploid, systematic mutation set, YPE (non-fermentable carbon source) PMID:24708151
- ATP18 (F1F0 ATP synthase subunit i): null, homozygous diploid, systematic mutation set, YPE (non-fermentable carbon source) PMID:24708151
- GIT1 (Git1p): null, homozygous diploid, systematic mutation set, YPE (non-fermentable carbon source) PMID:24708151
- FTR1 (high-affinity iron permease FTR1): null, homozygous diploid, systematic mutation set, YPE (non-fermentable carbon source) PMID:24708151
- MSW1 (tryptophan--tRNA ligase MSW1): null, homozygous diploid, systematic mutation set, YPE (non-fermentable carbon source) PMID:24708151
- YBR277C: null, homozygous diploid, systematic mutation set, YPE (non-fermentable carbon source) PMID:24708151
- FET3 (ferroxidase FET3): null, homozygous diploid, systematic mutation set, YPE (non-fermentable carbon source) PMID:24708151
- SHE4 (She4p): null, homozygous diploid, systematic mutation set, YPE (non-fermentable carbon source) PMID:24708151
- RSC1 (RSC subunit protein RSC1): null, homozygous diploid, systematic mutation set, YPE (non-fermentable carbon source) PMID:24708151
- EDE1 (Ede1p): null, homozygous diploid, systematic mutation set, YPE (non-fermentable carbon source) PMID:24708151
- PHO2 (Pho2p): null, homozygous diploid, systematic mutation set, YPE (non-fermentable carbon source) PMID:24708151
- CRD1 (cardiolipin synthase): null, homozygous diploid, systematic mutation set, YPE (non-fermentable carbon source) PMID:24708151
- ELO2 (fatty acid elongase ELO2): null, homozygous diploid, systematic mutation set, YPE (non-fermentable carbon source) PMID:24708151
- ROX1 (Rox1p): null, homozygous diploid, systematic mutation set, YPE (non-fermentable carbon source) PMID:24708151
- EMI1 (Emi1p): null, homozygous diploid, systematic mutation set, YPE (non-fermentable carbon source) PMID:24708151
- PRS1 (ribose phosphate diphosphokinase subunit PRS1): null, homozygous diploid, systematic mutation set, YPE (non-fermentable carbon source) PMID:24708151
- LPD1 (dihydrolipoyl dehydrogenase): null, homozygous diploid, systematic mutation set, YPE (non-fermentable carbon source) PMID:24708151
- RPE1 (ribulose-phosphate 3-epimerase RPE1): null, homozygous diploid, systematic mutation set, YPE (non-fermentable carbon source) PMID:24708151
- ZUO1 (zuotin): null, homozygous diploid, systematic mutation set, YPE (non-fermentable carbon source) PMID:24708151
- APQ12 (Apq12p): null, homozygous diploid, systematic mutation set, YPE (non-fermentable carbon source) PMID:24708151
- SCH9 (serine/threonine protein kinase SCH9): null, homozygous diploid, systematic mutation set, YPE (non-fermentable carbon source) PMID:24708151
- RAD18 (E3 ubiquitin-protein ligase RAD18): null, homozygous diploid, systematic mutation set, YPE (non-fermentable carbon source) PMID:24708151
- RMD8 (Rmd8p): null, homozygous diploid, systematic mutation set, YPE (non-fermentable carbon source) PMID:24708151
- FYV10 (glucose-induced degradation complex subunit FYV10): null, homozygous diploid, systematic mutation set, YPE (non-fermentable carbon source) PMID:24708151
- LIP5 (lipoate synthase): null, homozygous diploid, systematic mutation set, YPE (non-fermentable carbon source) PMID:24708151
- RPS27B (40S ribosomal protein eS27 RPS27B): null, homozygous diploid, systematic mutation set, YPE (non-fermentable carbon source) PMID:24708151
- YML090W: null, homozygous diploid, systematic mutation set, YPE (non-fermentable carbon source) PMID:24708151
- SRB8 (Srb8p): null, homozygous diploid, systematic mutation set, YPE (non-fermentable carbon source) PMID:24708151
- RPS9B (40S ribosomal protein uS4 RPS9B): null, homozygous diploid, systematic mutation set, YPE (non-fermentable carbon source) PMID:24708151
- YCL001W-A (uncharacterized protein): null, homozygous diploid, systematic mutation set, YPE (non-fermentable carbon source) PMID:24708151
- MTC3 (Mtc3p): null, homozygous diploid, systematic mutation set, YPE (non-fermentable carbon source) PMID:24708151
- EAF1 (Eaf1p): null, homozygous diploid, systematic mutation set, YPE (non-fermentable carbon source) PMID:24708151
- MSK1 (lysine--tRNA ligase MSK1): null, homozygous diploid, systematic mutation set, YPE (non-fermentable carbon source) PMID:24708151
- YAF9 (YEATS domain-containing protein YAF9): null, homozygous diploid, systematic mutation set, YPE (non-fermentable carbon source) PMID:24708151
- RAM1 (protein farnesyltransferase): null, homozygous diploid, systematic mutation set, YPE (non-fermentable carbon source) PMID:24708151
- MTF2 (Mtf2p): null, homozygous diploid, systematic mutation set, YPE (non-fermentable carbon source) PMID:24708151
- YCR064C: null, homozygous diploid, systematic mutation set, YPE (non-fermentable carbon source) PMID:24708151
- RRT12 (Rrt12p): null, homozygous diploid, systematic mutation set, YPE (non-fermentable carbon source) PMID:24708151
- MRPS16 (mitochondrial 37S ribosomal protein bS16m MRPS16): null, homozygous diploid, systematic mutation set, YPE (non-fermentable carbon source) PMID:24708151
- SWS2 (mitochondrial 37S ribosomal protein uS13m SWS2): null, homozygous diploid, systematic mutation set, YPE (non-fermentable carbon source) PMID:24708151
- BUR2 (Bur2p): null, homozygous diploid, systematic mutation set, YPE (non-fermentable carbon source) PMID:24708151
- YCR087W: null, homozygous diploid, systematic mutation set, YPE (non-fermentable carbon source) PMID:24708151
- SSQ1 (Hsp70 family ATPase SSQ1): null, homozygous diploid, systematic mutation set, YPE (non-fermentable carbon source) PMID:24708151
- GEP5 (Gep5p): null, homozygous diploid, systematic mutation set, YPE (non-fermentable carbon source) PMID:24708151
- AKR1 (palmitoyltransferase AKR1): null, homozygous diploid, systematic mutation set, YPE (non-fermentable carbon source) PMID:24708151
- IRC14 (Dubious open reading frame; unlikely to encode a functional protein, based on available experimental and comparative sequence data; partially overlaps the verified gene YOR136W; null mutant displays increased levels of spontaneous Rad52 foci): null, homozygous diploid, systematic mutation set, YPE (non-fermentable carbon source) PMID:24708151
- PFK2 (6-phosphofructokinase subunit beta): null, homozygous diploid, systematic mutation set, YPE (non-fermentable carbon source) PMID:24708151
- DPB3 (DNA polymerase epsilon noncatalytic subunit): null, homozygous diploid, systematic mutation set, YPE (non-fermentable carbon source) PMID:24708151
- SSN8 (cyclin-dependent protein serine/threonine kinase regulator SSN8): null, homozygous diploid, systematic mutation set, YPE (non-fermentable carbon source) PMID:24708151
- AIM22 (putative lipoate--protein ligase): null, homozygous diploid, systematic mutation set, YPE (non-fermentable carbon source) PMID:24708151
- RPA12 (DNA-directed RNA polymerase I core subunit RPA12): null, homozygous diploid, systematic mutation set, YPE (non-fermentable carbon source) PMID:24708151
- IDH2 (isocitrate dehydrogenase (NAD(+)) IDH2): null, homozygous diploid, systematic mutation set, YPE (non-fermentable carbon source) PMID:24708151
- KGD2 (dihydrolipoyl transsuccinylase): null, homozygous diploid, systematic mutation set, YPE (non-fermentable carbon source) PMID:24708151
- FMC1 (Fmc1p): null, homozygous diploid, systematic mutation set, YPE (non-fermentable carbon source) PMID:24708151
- NAM2 (leucine--tRNA ligase NAM2): null, homozygous diploid, systematic mutation set, YPE (non-fermentable carbon source) PMID:24708151
- NUP84 (Nup84p): null, homozygous diploid, systematic mutation set, YPE (non-fermentable carbon source) PMID:24708151
- SDH5 (succinate dehydrogenase assembly factor SDH5): null, homozygous diploid, systematic mutation set, YPE (non-fermentable carbon source) PMID:24708151
- TSR2 (Tsr2p): null, homozygous diploid, systematic mutation set, YPE (non-fermentable carbon source) PMID:24708151
- MBA1 (Mba1p): null, homozygous diploid, systematic mutation set, YPE (non-fermentable carbon source) PMID:24708151
- MEF1 (Mef1p): null, homozygous diploid, systematic mutation set, YPE (non-fermentable carbon source) PMID:24708151
- MRE11 (MRX complex nuclease subunit): null, homozygous diploid, systematic mutation set, YPE (non-fermentable carbon source) PMID:24708151
- ISU1 (iron-binding protein ISU1): null, homozygous diploid, systematic mutation set, YPE (non-fermentable carbon source) PMID:24708151
- EAF7 (Eaf7p): null, homozygous diploid, systematic mutation set, YPE (non-fermentable carbon source) PMID:24708151
- LEA1 (U2 snRNP complex subunit LEA1): null, homozygous diploid, systematic mutation set, YPE (non-fermentable carbon source) PMID:24708151
- CHD1 (chromatin-remodeling ATPase CHD1): null, homozygous diploid, systematic mutation set, YPE (non-fermentable carbon source) PMID:24708151
- YML009W-B: null, homozygous diploid, systematic mutation set, YPE (non-fermentable carbon source) PMID:24708151
- RPS7A (40S ribosomal protein eS7 RPS7A): null, homozygous diploid, systematic mutation set, YPE (non-fermentable carbon source) PMID:24708151
- RAD52 (recombinase RAD52): null, homozygous diploid, systematic mutation set, YPE (non-fermentable carbon source) PMID:24708151
- TPS2 (trehalose-phosphatase TPS2): null, homozygous diploid, systematic mutation set, YPE (non-fermentable carbon source) PMID:24708151
- IRA2 (Ras GTPase activating protein IRA2): null, homozygous diploid, systematic mutation set, YPE (non-fermentable carbon source) PMID:24708151
- BUD16 (putative pyridoxal kinase BUD16): null, homozygous diploid, systematic mutation set, YPE (non-fermentable carbon source) PMID:24708151
- KGD1 (alpha-ketoglutarate dehydrogenase KGD1): null, homozygous diploid, systematic mutation set, YPE (non-fermentable carbon source) PMID:24708151

Phenotype: respiratory growth: decreased (copper(II) sulfate)
Parent terms: is a respiratory growth: decreased
